Organism: Dictyostelium discoideum
Source: Gene Ontology annotations
Aspect: biological process
Evidence codes: IBA biological aspect of ancestor; IEA electronic annotation; IMP mutant phenotype

Genes annotated directly (2):
- DDB_G0276057 (UBA domain-containing protein): acts upstream of or within, IMP PMID:32879008
- DDB_G0271288 (NPR2 family protein): involved in, IBA; IEA

Genes annotated directly: involved in, IBA (5):
DDB_G0272696, DDB_G0279099, DDB_G0279427, DDB_G0280527, DDB_G0280947

GO term: negative regulation of TORC1 signaling
Any process that stops, prevents or reduces the frequency, rate or extent of TORC1 signaling.
Identifier: GO:1904262
Synonyms: down regulation of TORC1 signal transduction; down regulation of TORC1 signaling; down-regulation of TORC1 signal transduction; down-regulation of TORC1 signaling; downregulation of TORC1 signal transduction; downregulation of TORC1 signaling
Parent terms: is a negative regulation of TOR signaling; is a regulation of TORC1 signaling
Regulates: negatively regulates TORC1 signaling
